Organism: Mus musculus
Source: Enrichr library KOMP2 Mouse Phenotypes 2022
Set type: genes associated with a phenotype
Resource: https://www.mousephenotype.org/

Genes (129):
- Abhd5 (abhydrolase domain containing 5)
- Aco2 (aconitase 2, mitochondrial)
- Acsl4 (acyl-CoA synthetase long-chain family member 4)
- Ago1 (argonaute RISC catalytic subunit 1)
- Akap9 (A kinase anchor protein 9)
- Akt2 (Akt serine/threonine kinase 2)
- Amelx (amelogenin, X-linked)
- Anp32e (acidic nuclear phosphoprotein 32 family member E)
- Arhgef4 (Rho guanine nucleotide exchange factor 4)
- Arl16 (ADP-ribosylation factor-like 16)
- Arl4d (ADP-ribosylation factor-like 4D)
- Arpc2 (actin related protein 2/3 complex, subunit 2)
- Atf2 (activating transcription factor 2)
- Baz1b (bromodomain adjacent to zinc finger domain, 1B)
- Bbx (bobby sox HMG box containing)
- Bmp6 (bone morphogenetic protein 6)
- Brd7 (bromodomain containing 7)
- Btbd3 (BTB domain containing 3)
- Ccdc57 (coiled-coil domain containing 57)
- Cdk5rap2 (CDK5 regulatory subunit associated protein 2)
- Cds2 (CDP-diacylglycerol synthase 2)
- Chd7 (chromodomain helicase DNA binding protein 7)
- Cog2 (component of oligomeric golgi complex 2)
- Cpap (centrosome assembly and centriole elongation protein)
- Crlf3 (cytokine receptor-like factor 3)
- Cybc1 (cytochrome b 245 chaperone 1)
- Dbn1 (drebrin 1)
- Dip2b (disco interacting protein 2 homolog B)
- Dlg2 (discs large MAGUK scaffold protein 2)
- Dlg4 (discs large MAGUK scaffold protein 4)
- Dll1 (delta like canonical Notch ligand 1)
- Dnase1l2 (deoxyribonuclease 1-like 2)
- Dusp1 (dual specificity phosphatase 1)
- Eif4e3 (eukaryotic translation initiation factor 4E member 3)
- Epc1 (enhancer of polycomb homolog 1)
- Epc2 (enhancer of polycomb homolog 2)
- Eps8 (EGFR pathway substrate 8)
- Esco1 (establishment of sister chromatid cohesion N-acetyltransferase 1)
- Eya3 (EYA transcriptional coactivator and phosphatase 3)
- Fam219a (family with sequence similarity 219, member A)
- Fgf14 (fibroblast growth factor 14)
- Gpr83 (G protein-coupled receptor 83)
- Gsk3a (glycogen synthase kinase 3 alpha)
- Gys2 (glycogen synthase 2)
- Hmx3 (H6 homeobox 3)
- Hnf4a (hepatic nuclear factor 4, alpha)
- Inpp1 (inositol polyphosphate-1-phosphatase)
- Insig1 (insulin induced gene 1)
- Itgb6 (integrin beta 6)
- Kat14 (lysine acetyltransferase 14)
- Kazn (kazrin, periplakin interacting protein)
- Kbtbd11 (kelch repeat and BTB (POZ) domain containing 11)
- Kiss1r (KISS1 receptor)
- Klhl1 (kelch-like 1)
- Kmt5b (lysine methyltransferase 5B)
- Krtap8-1 (keratin associated protein 8-1)
- Lmnb1 (lamin B1)
- Lrig1 (leucine-rich repeats and immunoglobulin-like domains 1)
- Ltbp1 (latent transforming growth factor beta binding protein 1)
- Ltn1 (listerin E3 ubiquitin protein ligase 1)
- Map2k2 (mitogen-activated protein kinase kinase 2)
- Marchf5 (membrane associated ring-CH-type finger 5)
- Marchf6 (membrane associated ring-CH-type finger 6)
- Matn1 (matrilin 1, cartilage matrix protein)
- Mex3b (mex3 RNA binding family member B)
- Mier1 (MEIR1 treanscription regulator)
- Miga2 (mitoguardin 2)
- Mmp20 (matrix metallopeptidase 20 (enamelysin))
- Mta1 (metastasis associated 1)
- Myo7a (myosin VIIA)
- Mysm1 (myb-like, SWIRM and MPN domains 1)
- Naa38 (N(alpha)-acetyltransferase 38, NatC auxiliary subunit)
- Ncam1 (neural cell adhesion molecule 1)
- Nfya (nuclear transcription factor-Y alpha)
- Nwd2 (NACHT and WD repeat domain containing 2)
- Pde6b (phosphodiesterase 6B, cGMP, rod receptor, beta polypeptide)
- Pex3 (peroxisomal biogenesis factor 3)
- Pfn1 (profilin 1)
- Phex (phosphate regulating endopeptidase homolog, X-linked)
- Pias2 (protein inhibitor of activated STAT 2)
- Pik3r2 (phosphoinositide-3-kinase regulatory subunit 2)
- Pitpnm1 (phosphatidylinositol transfer protein, membrane-associated 1)
- Pitx3 (paired-like homeodomain transcription factor 3)
- Pla2g2f (phospholipase A2, group IIF)
- Plekhm2 (pleckstrin homology and RUN domain containing M2)
- Prdm8 (PR domain containing 8)
- Prg4 (proteoglycan 4 (megakaryocyte stimulating factor, articular superficial zone protein))
- Prkab1 (protein kinase, AMP-activated, beta 1 non-catalytic subunit)
- Prss12 (serine protease 12 neurotrypsin (motopsin))
- Prss33 (serine protease 33)
- Pxylp1 (2-phosphoxylose phosphatase 1)
- Rad18 (RAD18 E3 ubiquitin protein ligase)
- Retreg3 (reticulophagy regulator family member 3)
- Rhobtb3 (Rho-related BTB domain containing 3)
- Rhot2 (ras homolog family member T2)
- Rnf168 (ring finger protein 168)
- Rnf208 (ring finger protein 208)
- Rras2 (RAS oncogene related 2)
- Sla2 (Src-like-adaptor 2)
- Slc12a1 (solute carrier family 12, member 1)
- Slc25a21 (solute carrier family 25 (mitochondrial oxodicarboxylate carrier), member 21)
- Slc38a10 (solute carrier family 38, member 10)
- Smc3 (structural maintenance of chromosomes 3)
- Sms (spermine synthase)
- Sox14 (SRY (sex determining region Y)-box 14)
- Sparc (secreted acidic cysteine rich glycoprotein)
- Spred1 (sprouty protein with EVH-1 domain 1, related sequence)
- Sptbn1 (spectrin beta, non-erythrocytic 1)
- St18 (suppression of tumorigenicity 18)
- Stk39 (serine/threonine kinase 39)
- Supt7l (SPT7-like, STAGA complex gamma subunit)
- Tent5a (terminal nucleotidyltransferase 5A)
- Tm9sf4 (transmembrane 9 superfamily member 4)
- Tmem116 (transmembrane protein 116)
- Tmem9 (transmembrane protein 9)
- Tmprss15 (transmembrane protease, serine 15)
- Tpm1 (tropomyosin 1, alpha)
- Trafd1 (TRAF type zinc finger domain containing 1)
- Trim66 (tripartite motif-containing 66)
- Trmt10a (tRNA methyltransferase 10A)
- Ube3b (ubiquitin protein ligase E3B)
- Ufl1 (UFM1 specific ligase 1)
- Uhrf1 (ubiquitin-like, containing PHD and RING finger domains, 1)
- Usp33 (ubiquitin specific peptidase 33)
- Usp42 (ubiquitin specific peptidase 42)
- Vcf1 (VCP nuclear cofactor family member 1)
- Wdr47 (WD repeat domain 47)
- Zmynd8 (zinc finger, MYND-type containing 8)
- Zranb2 (zinc finger, RAN-binding domain containing 2)

Gene set: Decreased Body Weight (MP:0001262)
